Cell type: T cell, Spleen
Species: Mus musculus
Database: CellMarker 2.0
Cell Ontology: CL:0000084
Papers: Distribution of MEL-14+ cells in various lymphoid tissues. Immunobiology 1991 (PMID 1909300) | Studies of immunological function in mice with defective androgen action. Distinction between alterations in immune function due to hormonal insensitivity and alterations due to other genetic factors. Immunology 1991 (PMID 2045127) | Enhancement of T-cell proliferation by PSK. International journal of immunopharmacology 1993 (PMID 8407056) | Changes in T-cell subpopulations in mice during prolonged experimental secondary infection with Echinococcus granulosus. Bioscience reports 1995 (PMID 8562871) | Bystander activation of CD8+ T cells contributes to the rapid production of IFN-gamma in response to bacterial pathogens. Journal of immunology (Baltimore, Md. : 1950) 2001 (PMID 11145690) | Crude extract of Polygonum cuspidatum stimulates immune responses in normal mice by increasing the percentage of Mac-3-positive cells and enhancing macrophage phagocytic activity and natural killer cell cytotoxicity. Molecular medicine reports 2014 (PMID 25338846) | The Immune Landscape of Prostate Cancer and Nomination of PD-L2 as a Potential Therapeutic Target. Journal of the National Cancer Institute 2019 (PMID 30321406) | A sulfonamide sialoside analog for targeting Siglec-8 and -F on immune cells. Journal of the American Chemical Society 2019 (PMID 31460762)
Tissue: Spleen
Condition: normal

Marker genes (33):
- Gzmb (granzyme B): experiment (PMID 33329568)
- TCR alpha/beta: experiment (PMID 11145690)
- Foxp3 (forkhead box P3): experiment (PMID 33329568)
- Tnfrsf4 (tumor necrosis factor receptor superfamily, member 4): experiment (PMID 34649584)
- Cd5 (CD5 antigen): company (PMID )
- Fcgr2b (Fc receptor, IgG, low affinity IIb): reported as CD32; experiment (PMID 32127444)
- Cd6 (CD6 antigen): company (PMID )
- Thy1 (thymus cell antigen 1, theta): reported as CD90; company (PMID ); experiment (PMID 8407056)
- Tbx21 (T-box 21): reported as Tbet; experiment (PMID 33329568)
- Il2ra (interleukin 2 receptor, alpha chain): experiment (PMID 33329568)
- Entpd1 (ectonucleoside triphosphate diphosphohydrolase 1): experiment (PMID 34649584)
- MEL-14: experiment (PMID 1909300)
- Cd2 (CD2 antigen): company (PMID )
- Sell (selectin, lymphocyte): reported as CD62L; experiment (PMID 33329568)
- Icos (inducible T cell co-stimulator): experiment (PMID 34649584)
- Cd3d (CD3 antigen, delta polypeptide): experiment (PMID 34763332)
- Cxcr5 (C-X-C motif chemokine receptor 5): experiment (PMID 33329568)
- CD90.1/CD90.2: company (PMID )
- Cd3e (CD3 antigen, epsilon polypeptide): reported as CD3; company (PMID ); experiment (PMID 2045127, 25338846, 8562871)
- Il7r (interleukin 7 receptor): reported as CD127; experiment (PMID 33329568)
- Tigit (T cell immunoreceptor with Ig and ITIM domains): experiment (PMID 33329568)
- Cd28 (CD28 antigen): experiment (PMID 33589839)
- CD8: company (PMID ); experiment (PMID 11145690, 2045127, 31460762, 32127444)
- Nrp1 (neuropilin 1): experiment (PMID 34649584)
- Fcgr3 (Fc receptor, IgG, low affinity III): reported as CD16; experiment (PMID 32127444)
- Cd4 (CD4 antigen): experiment (PMID 33329568)
- Cd44 (CD44 antigen): experiment (PMID 33329568)
- Ctla4 (cytotoxic T-lymphocyte-associated protein 4): experiment (PMID 34649584)
- Pdcd1 (programmed cell death 1): reported as PD-1; experiment (PMID 30321406, 34649584)
- Ptprc (protein tyrosine phosphatase receptor type C): company (PMID ); experiment (PMID 33329568)
- Ifng (interferon gamma): experiment (PMID 33329568)
- Cxcr3 (C-X-C motif chemokine receptor 3): experiment (PMID 33329568)
- Tnfrsf18 (tumor necrosis factor receptor superfamily, member 18): experiment (PMID 34649584)
